# double-strand break repair

Organism: Xenopus laevis
Source: Gene Ontology annotations
Aspect: biological process
Evidence codes: IEA electronic annotation; ISS sequence or structural similarity

The repair of double-strand breaks in DNA via homologous and nonhomologous mechanisms to reform a continuous DNA helix.

Genes annotated directly (1):
- babam2.L (BRISC and BRCA1 A complex member 2 L homeolog): acts upstream of or within, ISS; IEA

Genes annotated directly: acts upstream of or within, IEA (16):
aplf.L, ercc1.L, hells.L, mre11.L, mus81.L, nhej1.S, parp3.L, prkdc.L, rad50.L, rad50.S, rdm1.L, rnf168.S, smc5.S, smchd1.L, xrcc4.L, xrcc5.L

Genes annotated directly: acts upstream of or within, ISS (9):
- abraxas1.S (abraxas 1, BRCA1 A complex subunit S homeolog)
- babam1.L (BRISC and BRCA1 A complex member 1 L homeolog)
- brcc3.L (BRCA1/BRCA2-containing complex subunit 3 L homeolog)
- cdca5.L (cell division cycle associated 5 L homeolog)
- cdca5.S (cell division cycle associated 5 S homeolog)
- csnk2a1.S (casein kinase 2, alpha 1 polypeptide S homeolog)
- ddx1.L (DEAD/H-box helicase 1 L homeolog)
- tdp2.S (tyrosyl-DNA phosphodiesterase 2 S homeolog)
- vcp.S (valosin containing protein S homeolog)

Genes annotated directly: acts upstream of or within, IEA; ISS (4):
rnf8.S, nbn.L, rnf168.L, rnf8.L

Further genes annotated to more specific terms (30):
atm.L, blm.S, brca2.L, dna2.S, ercc4.L, fignl1.L, lig3.L, mbtd1.L, mcm8.L, mcm9.L, mms22l.L, nabp2.L, nabp2.S, nsmce2.L, palb2.L, pola1.S, polq.L, rad51.L, rad51.S, rad52.S, rnf138.S, rpa2.L, rpa2.S, samhd1.L, sfr1.L,
topbp1.L, tp53bp1.L, xrcc1.L, xrcc6.L, zfyve26.L

Identifier: GO:0006302
Parent terms: is a DNA repair
Child terms with annotated genes: double-strand break repair via homologous recombination (24); DNA double-strand break processing (7); double-strand break repair via nonhomologous end joining (14); double-strand break repair via single-strand annealing (3); double-strand break repair involved in meiotic recombination (1)
